Organism: Mus musculus
Source: Mouse Genome Informatics, Mammalian Phenotype annotations of single-gene genotypes

Genes whose perturbation gives this phenotype (6):
- Fshr (follicle stimulating hormone receptor): Fshr<tm1Saco>/Fshr<tm1Saco> PMID:9811848
- Cga (glycoprotein hormones, alpha subunit): Cga<tm1Sac>/Cga<tm1Sac> PMID:7544315
- Thrb (thyroid hormone receptor beta): Thrb<tm3Few>/Thrb<tm3Few> PMID:12925699; Thrb<tm4Few>/Thrb<tm4Few> PMID:12925699; Thrb<tm1.1Syc>/Thrb<tm1.1Syc> PMID:11069286
- Drd2 (dopamine receptor D2): Drd2<tm1Ebo>/Drd2<tm1Ebo> PMID:9247268
- Pax8 (paired box 8): Pax8<tm1Pgr>/Pax8<tm1Pgr> PMID:17210747
- Tshr (thyroid stimulating hormone receptor): Tshr<hyt-2J>/Tshr<hyt-2J>

Phenotype: increased thyrotroph cell number
greater number of an anterior pituitary cell that produces thyroid-stimulating hormone
Identifier: MP:0008337
Synonyms: increased pituitary TSH-producing cell number; increased pituitary TSH-secreting cell number; increased thymotrope number; increased thyreotroph number; increased thyrotrope number; increased TSH cell number
Parent terms: is a abnormal thyrotroph morphology
